Organism: Arabidopsis thaliana
Source: Gene Ontology annotations
Aspect: biological process
Evidence codes: IMP mutant phenotype

Genes annotated directly (1):
- RGD3 (ROOT GROWTH DEFECTIVE 3): involved in, IMP PMID:19054368

GO term: positive regulation of shoot apical meristem development
Any process that activates or increases the frequency, rate or extent of shoot apical meristem development.
Identifier: GO:1902185
Synonyms: activation of SAM development; positive regulation of SAM development; up regulation of SAM development; up regulation of shoot apical meristem development; up-regulation of SAM development; up-regulation of shoot apical meristem development
Parent terms: is a positive regulation of developmental process; is a regulation of shoot apical meristem development
Regulates: positively regulates shoot apical meristem development
